small molecule transport: decreased (citrate anion)
Saccharomyces cerevisiae S288C, Saccharomyces Genome Database phenotype annotations

Parent terms: is a small molecule transport: decreased

Genes whose perturbation gives this phenotype (1):
- CIT1 (citrate (Si)-synthase CIT1): null, classical genetics PMID:7961948
